Regulator: Pml (promyelocytic leukemia)
Organism: Mus musculus
Source: RegNetwork

Targets (61):
- 2410137M14Rik (RIKEN cDNA 2410137M14 gene)
- Agap3 (ArfGAP with GTPase domain, ankyrin repeat and PH domain 3)
- Axin1 (axin 1)
- B2m (beta-2 microglobulin)
- Ccna1 (cyclin A1)
- Cd44 (CD44 antigen)
- Daxx (Fas death domain-associated protein)
- Fas (Fas cell surface death receptor)
- Fcgr1 (Fc receptor, IgG, high affinity I)
- Gbp2b (guanylate binding protein 2b)
- Gtf2e1 (general transcription factor II E, polypeptide 1 (alpha subunit))
- Gtf2e2 (general transcription factor II E, polypeptide 2 (beta subunit))
- H2-Aa (histocompatibility 2, class II antigen A, alpha)
- H2-K1 (histocompatibility 2, K1, K region)
- H2-M1 (histocompatibility 2, M region locus 1)
- H2-M10.1 (histocompatibility 2, M region locus 10.1)
- H2-M10.3 (histocompatibility 2, M region locus 10.3)
- H2-M10.5 (histocompatibility 2, M region locus 10.5)
- H2-M10.6 (histocompatibility 2, M region locus 10.6)
- H2-M11 (histocompatibility 2, M region locus 11)
- H2-M3 (histocompatibility 2, M region locus 3)
- H2-M9 (histocompatibility 2, M region locus 9)
- H2-Q1 (histocompatibility 2, Q region locus 1)
- H2-Q4 (histocompatibility 2, Q region locus 4)
- Hdac2 (histone deacetylase 2)
- Icam1 (intercellular adhesion molecule 1)
- Irf1 (interferon regulatory factor 1)
- Irf2 (interferon regulatory factor 2)
- Irf4 (interferon regulatory factor 4)
- Irf5 (interferon regulatory factor 5)
- Irf6 (interferon regulatory factor 6)
- Irf7 (interferon regulatory factor 7)
- Irf8 (interferon regulatory factor 8)
- Irf9 (interferon regulatory factor 9)
- Jup (junction plakoglobin)
- Med16 (mediator complex subunit 16)
- Med17 (mediator complex subunit 17)
- Mt2 (metallothionein 2)
- Mtor (mechanistic target of rapamycin kinase)
- Nanog (Nanog homeobox)
- Oas1d (2'-5' oligoadenylate synthetase 1D)
- Oas1e (2'-5' oligoadenylate synthetase 1E)
- Oas1f (2'-5' oligoadenylate synthetase 1F)
- Oas1h (2'-5' oligoadenylate synthetase 1H)
- Oas3 (2'-5' oligoadenylate synthetase 3)
- Oasl1 (2'-5' oligoadenylate synthetase-like 1)
- Pgm3 (phosphoglucomutase 3)
- Pml (promyelocytic leukemia)
- Polr2e (polymerase (RNA) II (DNA directed) polypeptide E)
- Pou5f1 (POU domain, class 5, transcription factor 1)
- Runx1 (runt related transcription factor 1)
- Sirt1 (sirtuin 1)
- Skil (SKI-like proto-oncogene)
- Spi1 (Spi-1 proto-oncogene)
- Stat1 (signal transducer and activator of transcription 1)
- Sumo1 (small ubiquitin-like modifier 1)
- Sumo2 (small ubiquitin-like modifier 2)
- Ubc (ubiquitin C)
- Ube3a (ubiquitin protein ligase E3A)
- Vcam1 (vascular cell adhesion molecule 1)
- Zscan21 (zinc finger and SCAN domain containing 21)
